Organism: Homo sapiens
Source: Comparative Toxicogenomics Database

Marker or mechanism genes (6):
- IFNG (interferon gamma): PMID 16374615
- IL10 (interleukin 10): PMID 16374615
- IL1B (interleukin 1 beta): PMID 16374615
- IL2 (interleukin 2): PMID 16374615
- IL5 (interleukin 5): PMID 16374615
- IL6 (interleukin 6): PMID 16374615

Disease: Entamoebiasis
Identifier: MESH:D004749
